Set: histone H3 demethylase activity
Species: Homo sapiens
Database: Harmonizome dataset GO Molecular Function Annotations 2025
Link: http://amigo.geneontology.org/amigo/term/GO:0141052
Set type: molecular function
Association: gene-molecular function associations from curated gene annotations
Measurement: association by literature curation

Genes (26):
HR, JMJD1C, JMJD6, KDM1A, KDM2A, KDM2B, KDM3A, KDM3B, KDM4A, KDM4B, KDM4C, KDM4D, KDM4E, KDM4F, KDM5B, KDM5C, KDM5D, KDM6A, KDM6B, KDM7A, KDM8, PHF2, PHF8, RIOX1, RIOX2,
UTY
